mmu-miR-21c
Mus musculus, DIANA-TarBase v9

Targets supported by HITS-CLIP (27):
C1qbp, Cd69, Chd7, Cul2, Ddx28, Derl1, Dhrs7b, H3c11, Hspa4, Itgb3, Jak1, Jcad, Josd1, Mindy2, Pgap1, Plp2, Prkci, Pvr, Reep3, Relt, Samtor, Sec11c, Sema4b, Strn4, Tnrc6c,
Trpv2, Utp25
